Signature: Uterine_Vanharanta05_289genes
Species: Homo sapiens
Database: GeneSigDB
Description: Supplementary Table 3 All Gene Ontology categories enriched with genes differentially expressed between fibroids with and without 7-deletions. All probe sets belonging to the categories are listed with their individual fold changes. If fold change is > 1  probe set has a higher expression in fibroids with 7q-deletions.
Tissue: Uterine
Study organism: Human
Platform: affy_U133A
Source paper: PMID 15940248, SuppTable31

Genes (60):
AKAP6, ALDH1B1, ANP32E, ARIH2, B4GALT7, BCS1L, CAPZA2, CLN5, CNOT2, COX15, CSE1L, CTD-2165H16.1, DDX10, EFS, EIF4E2, EIF5B, EML4, ERCC6, FARP1, FBXO21, GAA, GOSR2, HCFC1, HIC2, IFI16,
ING4, KERA, LYST, MAX, NAP1L3, NCOR1, NXT1, OSBPL1A, PAPOLA, PCMT1, PDE3B, PDE8A, PHGDH, PINK1, POLR1C, RAD23B, RAD51C, RBBP6, RBBP7, RNF138, RPL34, RUVBL2, SLC35A2, SMARCA4, SRSF3,
STX18, TBPL1, TCEA1, TIMM9, TMPO, TRAPPC2, TREX1, U2AF1, VEZF1, ZFP64
